maintenance of synapse structure
Canis lupus familiaris, Gene Ontology annotations

A process that preserves the structural organistation and orientation of a synaptic cellular component such as the synaptic cytoskeleton and molecular scaffolds.

Identifier: GO:0099558
Synonyms: synaptic maintenance
Parent terms: is a cell junction maintenance; is a synapse organization
Child terms with annotated genes: maintenance of presynaptic active zone structure (7); maintenance of postsynaptic specialization structure (10)
Aspect: biological process
Evidence codes: IBA biological aspect of ancestor; IEA electronic annotation

Genes annotated directly (6):
- CBLN1 (cerebellin 1 precursor): involved in, IBA; IEA
- SORT1 (sortilin 1): involved in, IEA
- PLXNA4 (plexin A4): involved in, IEA
- CBLN3 (cerebellin 3 precursor): involved in, IBA; IEA
- CBLN2 (cerebellin 2 precursor): involved in, IBA; IEA
- APPL1 (adaptor protein, phosphotyrosine interacting with PH domain and leucine zipper 1): involved in, IEA

Genes annotated directly: involved in, IBA (4):
C1QL4, C1QL2, C1QTNF3, C1QL3

Further genes annotated to more specific terms (17):
A0A8I3PXP0, BSN, CADM1, CSMD2, DLG1, DLG3, ERC1, ERC2, PCLO, PRICKLE1, RAPSN, RIMS1, RIMS2, SHANK1, SHANK3, SYNGAP1, TANC2
